Organism: Homo sapiens
Source: Enrichr library Rare Diseases AutoRIF ARCHS4 Predictions
Set type: genes associated with a disease
Resource: https://amp.pharm.mssm.edu/geneshot/

Genes (200):
ABL1, ACACB, ACADS, ACADVL, ACO1, ACO2, ACOT2, ACSS2, ACTN4, ADAM15, ADCY6, ADH1B, ADIPOQ, ADIRF, ADRA2A, AGPAT2, AIFM2, AKT1, AKT1S1, ALDH2, ANAPC2, ANGPTL2, ANXA11, ANXA6, AOC3,
AQP7, ATN1, BAG6, BOK, BSG, BTBD2, BTBD6, BTNL9, C14orf180, C1QTNF1, CAPNS1, CAVIN1, CCL14, CD151, CD248, CD300LG, CD36, CD81, CDC42BPB, CEBPA, CENPB, CFD, CHRDL1, CIDEA, CIDEC,
CLEC3B, CLMP, CLPTM1, CLUH, CNOT12, CRTAP, CTDNEP1, CTDSP1, CTIF, CYB5R3, DAPK3, DEFB132, DGAT2, DLST, DNM2, DPT, DVL1, ECM2, EGFL6, EHD2, EML3, EPAS1, EPHX1, ESRRA, FABP4,
FBLN2, FHL1, FMOD, FP325317.1, FZD4, G0S2, GIPC1, GNA11, GNB2, GPAM, GPD1, GPIHBP1, GPX4, GSN, GYG2, HNRNPUL1, HRCT1, HSPA12B, HSPB6, INF2, INPPL1, INTS1, ITGA7, ITIH5, ITPK1,
KCNIP2, KIF1C, LAMB2, LDHD, LEP, LGALS12, LIMS2, LIPE, LPL, LRP1, LRP5, LZTS2, MAP3K6, MAP7D1, MCAM, MEOX1, MGAT4B, MGLL, MINK1, MOGS, MRAP, MRAS, MXD4, MYL9, MYO1C,
NDST1, NELFB, NFE2L1, NHERF2, NPR1, NUCB1, OGDH, PALM2AKAP2, PALMD, PC, PCOLCE2, PGM1, PHLDA3, PHLDB1, PIEZO1, PLAC9, PLIN1, PLIN4, PNPLA2, PPP1R12C, PPP1R1A, PRKACA, PTPA, RAB1B, RAPGEF3,
RETSAT, RRAS, RXRA, SAA1, SBF1, SCAF1, SDF4, SEMA3G, SKI, SLC12A4, SLC25A1, SLC2A4RG, SLC38A10, SLC4A2, SLC7A10, SOD3, SORBS1, SORBS3, ST6GALNAC6, STBD1, STUB1, SUPT5H, SYNPO, SZRD1, TAOK2,
TBC1D9B, TESK1, TFE3, THRSP, TIMP4, TLE5, TMBIM1, TMEM129, TMEM259, TMEM37, TNS1, TNS2, TNXB, TRARG1, TRIM8, U2AF2, UPF1, USF2, VEGFB, WDTC1, WNT11, ZBTB47, ZC3H7B, ZCCHC24, ZNF865

Gene set: Familial symmetric lipomatosis
